U6 snRNA binding
Homo sapiens, Harmonizome dataset GO Molecular Function Annotations 2023

Interacting selectively and non-covalently with the U6 small nuclear RNA (U6 snRNA). (Gene Ontology, GO_0017070)

Link: http://amigo.geneontology.org/amigo/term/GO:0017070
Set type: molecular function
Association: gene-molecular function associations from curated gene annotations
Measurement: association by literature curation

Genes (14):
- SART3 (spliceosome associated factor 3, U4/U6 recycling protein)
- LARP7 (La ribonucleoprotein 7, transcriptional regulator)
- PRPF4 (pre-mRNA splicing tri-snRNP complex factor PRPF4)
- LSM3 (LSM3 homolog, U6 small nuclear RNA and mRNA degradation associated)
- PRPF8 (pre-mRNA processing factor 8)
- LSM2 (LSM2 homolog, U6 small nuclear RNA and mRNA degradation associated)
- TUT1 (terminal uridylyl transferase 1, U6 snRNA-specific)
- LSM8 (LSM8 homolog, U6 small nuclear RNA associated)
- DDX39B (DExD-box helicase 39B)
- RBM22 (RNA binding motif protein 22)
- METTL16 (methyltransferase 16, RNA N6-adenosine)
- LSM7 (LSM7 homolog, U6 small nuclear RNA and mRNA degradation associated)
- EIF5A (eukaryotic translation initiation factor 5A)
- LSM4 (LSM4 homolog, U6 small nuclear RNA and mRNA degradation associated)
